Gene set: SNU478
Species: Homo sapiens
Database: Harmonizome dataset DepMap CRISPR Gene Dependency
Description: cell line derived from biliary_tract (Cancer Cell Line Encyclopedia)
Link: https://depmap.org/portal/cell_line/ACH-000377
Set type: cell line
Association: gene-cell line associations by sensitivity of cell line to gene knockdown
Measurement: relative cell proliferation

Genes (630):
CABP5, IGLL5, MC5R, FZD10, PTGS1, ZNF280A, VPREB1, PTGS2, SELENOP, AIFM3, H4C16, NTRK1, FAM221B, KCNA2, ATP6V1B1, PROKR1, ZNRF2, LONRF2, IFIT3, IL27, ICAM3, MZB1, GJB6, PPM1F, EEF1AKMT1,
FAXDC2, OLFM3, PRSS55, DCUN1D3, GARIN5A, PHGDH, RNF115, CD74, SPATA31A1, ACTC1, CTSW, OR8U1, ASL, GRM2, HCRTR1, IL25, SLC7A4, CCDC66, KCTD4, PREX2, ETFA, VPS33B, PTCH1, RTN4R, GABRB1,
ELN, BCORL1, TMEM259, HMGCS2, ASTN1, DGCR6L, SERPIND1, WNT8A, TTYH2, PROC, CARMIL1, XKR4, PDX1, EPN1, JSRP1, SCARF2, PRDM11, ZNF80, ST8SIA5, TPRA1, DENND4C, L3MBTL3, TRA2A, ARHGAP26, DSE,
REG1B, AP3D1, SPINK7, CRABP1, CRYL1, CRTC2, EFCAB12, ESRP2, CHN1, TTC21B, C12orf71, TTC23L, FSHR, CDK5RAP1, GUCY2D, RGL3, XPO6, MFSD2B, TNN, ZBTB21, ZNF74, CSMD2, SEMA4C, TBX18, SLC39A4,
SMARCD3, KCNJ11, OR5B12, SIDT1, CH25H, ABCC9, HLA-DPA1, SLC9A2, CCR4, TOP3B, ZBTB47, RAB30, MAGI2, OR1L8, OR6N1, TFAP2A, RAB14, MTMR6, DNPH1, KIF21B, PEX26, FCRL2, IFNA14, TTC3, DNAI7,
INSYN1, BAMBI, SPN, EME2, CLHC1, FHL2, THPO, VIPAS39, ZNF443, DACH2, TIFA, ZNF483, CPA6, CIMAP1C, DDIT4, MED12L, PGLYRP2, C2orf80, NRM, TIMD4, GAB2, DPPA4, KCTD11, ZNF697, P2RX7,
DNAJB7, GPR4, TREM1, DCUN1D4, CLCA4, CREB1, SDC3, CCDC102B, GBP6, AREG, ZNF205, HTT, RLN3, CHST15, SCAMP3, RNF17, ALOX12, PLIN5, TUBA8, LCE3B, RAG2, CCNL2, MAGED1, LCE4A, OR1L1,
C20orf141, STXBP2, ASRGL1, CD101, PJA1, IVD, MESD, SLC22A17, CALD1, TTC29, IL12RB1, ZNF778, AXDND1, HACL2, CXCL2, SLC31A2, RHEBL1, CA14, CTDSPL2, VANGL2, GPT, SULT4A1, TSPOAP1, RSBN1L, TACR1,
PLP1, TBC1D17, MYL12B, RING1, ANP32D, GNAT2, TBC1D25, ALOX12B, MT1A, FAM178B, RGS17, SPTA1, AWAT2, ZNF549, TMEM182, PDHB, PNRC2, CORO2A, FIBIN, FCRL1, ITGA7, CAPZA3, LRP5, NLGN3, LATS2,
TAC3, CFAP299, NOXO1, RAB2B, NXN, HSPB1, ATF5, TAOK2, IL21R, CUL7, RNH1, OR10V1, UQCC2, MPHOSPH6, FCSK, OR5D18, TGIF1, SLC26A6, PNPLA1, POPDC1, SLC6A19, NOX1, RNF182, RASL12, COX7A1,
GPR78, OR2D2, TGFA, HSD17B1, STK4, MYH1, OBSCN, ZNF587, INCA1, MIF, TMEM141, GREM1, DNMT3B, SLAMF7, SMTN, KCND3, SLC13A3, OR5AN1, OR1J4, SEPTIN4, XRRA1, KCTD9, WWC2, FAM185A, FAM117A,
TAFA5, CWH43, PAK2, PENK, FRMD4A, PHC3, PI15, PIK3R5, DKK2, SLC22A9, ABCC12, CIMAP2, ITM2A, ZBTB7C, CD1B, SLC9A8, TNKS2, APBA2, CALCB, SCGB2A1, CYP27A1, DDO, RAB20, ABCB8, CD4,
GLO1, DPYSL4, TMEM175, DCAF8L1, KRT75, BLM, ZDHHC6, PGPEP1, LAMTOR5, CTBP2, GPR152, ARSK, STX2, SYTL5, KLRB1, OLR1, CXCL5, IL1RN, FBXO46, MTMR9, HCN1, ART4, LMTK2, FZD9, GAS2,
COL19A1, CLCF1, PRSS57, KRT12, TTC16, TUBB3, OR13G1, SLC22A15, SLC2A13, MOS, BIN1, LALBA, NOTO, PNRC1, GPR158, SLC22A12, TUBA3E, HIGD1B, ATF1, KCNE3, SNAP29, PCMTD1, ASGR2, KCNA10, OGFR,
OXR1, MEIS3, CALML4, DUSP12, DMWD, TMEM170A, ABHD18, PCYT1B, SNX32, PRR23A, TMEM156, SNAI3, RAB41, PHLDB2, CAPN6, THAP7, CCL20, SFTPD, LIMCH1, CHGB, MAOB, P2RX6, VPS50, SPNS3, KCNE2,
TMEM132B, KCNV1, KCTD21, MAP1LC3A, CLDN10, AP3B1, ELF4, RNF128, ZFYVE9, ATF7, IGSF10, SMAD2, C19orf12, TBX6, OR2A5, CAMK2B, TTR, HIVEP1, ZSCAN23, FCHO2, PCGF2, CRYGA, SLC35D4, LDHC, IFT88,
TMEM31, ZNF845, OSTM1, LRIT3, SLC25A17, ELSPBP1, DOK7, LARP6, MTTP, TFE3, FNDC4, ACBD4, SLC39A1, ANGPTL8, SYNDIG1L, SERPINE3, GPR155, COL17A1, SLC17A7, INKA2, HSF5, ZNF18, SLAMF8, STRC, PUS3,
HSPB3, NTN5, LRRCC1, YIF1A, PCGF6, SLC11A2, SYCP2L, KRTAP6-1, MS4A10, ARHGAP23, LMAN1L, IFI6, PTH2R, SLC34A3, RASSF6, RALGAPA1, CHST7, SLC30A7, APRT, CASQ2, PYGM, CREG2, TMEM65, EGFR, OR6C70,
MPZ, MYO7A, CCDC116, ZNF410, XPA, SLC39A3, BSN, COMMD6, PAG1, SLC25A20, ZNF562, FASN, KLHL24, GFRA2, TAFA3, PGLYRP3, TRAF3IP3, KAT2A, ZBED2, CA11, NEURL1, RABIF, COL21A1, SLMAP, ITGA5,
PF4, PLS3, TRIM6, MFSD6L, DNASE1L2, GABRG3, DFFA, TTLL4, PRDM9, CPNE1, RNASE3, AK1, LRRC58, MTHFR, ETV7, MAPK7, CPQ, TRPV3, NANP, LYG1, SNX9, XAGE2, SPANXN2, FGF10, FOXL2NB,
SBSPON, PMP2, RPGRIP1, ZNF681, AP5B1, SLC30A8, TXNDC16, CDRT15L2, RNF212B, MED15, OR4D9, ACD, SLC6A2, TSSK6, LHX2, APOBEC3D, TMEM62, CCDC89, SLC12A1, GCM1, ADAM19, HLCS, SCAND1, CDH26, HDHD3,
MAP4K2, CARD11, IFIT1B, WFDC3, CORT, PDIA2, UBXN2B, FAM228A, MAN2A2, ITGAD, SLC35F6, ZFP36L2, TSSK4, RSPO1, LMNTD2, KRTAP4-5, MAPT, OR6C2, AARSD1, APOBR, CILK1, NOL4L, DNAJB13, CDCA2, CACNA2D1,
APMAP, POPDC3, TFAP4, HSD11B2, AKT1S1, SBK2, GRIA1, IRF2BP2, SLC22A3, CFAP52, SACK1G, SCARB1, ABCA7, XKR9, RBM5, MAGEB5, BPI, SLC38A7, DVL2, ST6GAL2, STT3A, SFTPA1, DHH, ZNF333, POLM,
ZNF548, CAND2, CD300LG, C8orf34, SEMA4B, ASH2L, SPTB, GFAP, TRIM62, STAT5A, FRK, PLAUR, OTOG, TBC1D8B, TMEM63B, LCN6, KRTAP9-9, ABCD4, HGD, SLC25A24, KLHL22, NIBAN1, KCNIP3, TCTN3, BARHL1,
SLC13A2, SLC9A7, TSPAN4, ZKSCAN7, DPP10, PAM, NCR3, PTGFRN, AMOT, ACACA, SIRT1, FGF21, WDR13, LBP, NEFM, NRTN, GSTA3, E2F4, ANKRD34C, ANO1, TRMT2A, PCDH15, DHX34, CAPG, RNF40,
OR10T2, SOX3, COMMD5, CDC42EP3, RSPO2
